Kinase: DSTYK (dual serine/threonine and tyrosine protein kinase)
Species: Homo sapiens
Database: KEA3, The Kinase Library library
Content: substrates predicted from peptide-array kinase motifs

Predicted substrates (726):
AATF, ABCA2, ABCC4, ABCC9, ABCF1, ABT1, ACACB, ACKR3, ACTA1, ACTA2, ACTB, ACTC1, ACTG1, ACTG2, ADAMTS19, ADARB1, ADCY5, ADCY9, ADNP, ADORA2A, ADRB1, ADSL, AFTPH, AGO2, AHNAK,
AKAP1, AKAP12, AKAP8, ALMS1, AMPD2, ANAPC5, ANK3, ANKLE2, ANKRD11, ANKRD31, ANKS1A, ANXA1, APBB1IP, APBB2, APC, APOBR, ARHGAP22, ARHGAP35, ARHGAP45, ARHGDIA, ARHGEF2, ARHGEF28, ARID4A, ARK2N, ARMCX3,
ARVCF, ASMTL, ATAD2, ATAD5, ATF1, ATG2A, ATG2B, ATG9A, ATIC, ATP8B2, ATXN7, AVEN, BACH1, BAD, BAG1, BAZ1A, BCCIP, BCLAF1, BEND3, BIRC6, BIVM-ERCC5, BLM, BMS1, BNIP3, BOD1L1,
BPTF, BRCA2, BRD8, BRMS1, BRWD1, BSDC1, CABIN1, CAMLG, CAMSAP1, CAMSAP2, CAMSAP3, CARD14, CARMIL1, CASP2, CASP8AP2, CASP9, CASS4, CAST, CAVIN2, CAVIN3, CCDC124, CCDC43, CCDC88A, CCNH, CCP110,
CCT3, CD6, CDC34, CDCA2, CEBPZ, CECR2, CENPC, CENPE, CENPF, CENPU, CEP162, CEP170, CEP192, CEP63, CEP97, CERT1, CETN2, CHAF1A, CHD1, CHD7, CHM, CLASP1, CLASP2, CLGN, CLPTM1L,
CLSPN, CNKSR1, CNNM3, CNOT12, CNTRL, COIL, COL3A1, COPA, CRAMP1, CREB1, CRYBG3, CST3, CTDP1, CTNNA1, CTNNBL1, CTNND1, CTPS2, CUX1, CWC27, CYBB, DAAM1, DAB2, DCLRE1A, DCLRE1C, DCX,
DENND2D, DENND4B, DENND4C, DHPS, DHX16, DHX8, DIP2B, DIXDC1, DLGAP1, DMTN, DMWD, DNAJC1, DNAJC9, DNMT1, DOCK9, DSTN, DSTYK, DTL, DYNC1H1, DYNC1LI1, DYNC2I1, ECM2, EEA1, EEF1B2, EEF2K,
EHBP1, EHBP1L1, EIF3A, EIF4G2, EIF4G3, EIF5B, ELFN1, ELL, EMD, EML4, ENTR1, EP400, EPB41, EPB41L1, EPB41L2, EPHA1, EPN1, EPS15, ERBIN, ERCC5, ERCC6L, ERCC6L2, ERICH4, ESF1, EXOSC9,
EXPH5, EYA4, F5, FAM110B, FAM131B, FAM169A, FAM174B, FBXO28, FGD3, FGD5, FKBP15, FLNA, FLNC, FLOT1, FLYWCH1, FNDC1, FOXJ2, FOXJ3, FOXK1, FOXK2, FRYL, FTSJ3, FUNDC1, FYB1, GEMIN5,
GFAP, GIT1, GNL2, GOLGA4, GOLGA5, GOPC, GORAB, GP1BB, GPATCH11, GPBP1, GRB2, GSDMC, GSR, GSTCD, GTF2F1, GTF2H1, GTF2I, GYPC, GZF1, HADH, HAUS6, HDAC1, HDGF, HDGFL2, HEPH,
HERC1, HHEX, HINT1, HIP1, HIRIP3, HIVEP1, HJURP, HMOX2, HNF4A, HNRNPC, HNRNPUL1, HNRNPUL2, HOOK2, HP1BP3, HPS5, HRAS, HRC, HS1BP3, HSP90AA1, HSP90AB1, HSPA4, HSPA8, HSPA9, HSPB2, HTATSF1,
ILF2, INF2, ING5, INTS12, INTS3, IQSEC1, IQSEC2, IRF5, ITGB4, JAK1, JAM3, JMJD1C, JPH1, JUP, KALRN, KAT5, KCMF1, KCNB2, KCNMB4, KCNQ1, KCTD3, KDM1A, KDM2A, KDM2B, KIAA0319L,
KIDINS220, KIF13A, KIF14, KIF20A, KIF20B, KIF21A, KIF2A, KIF4A, KIF4B, KLHDC4, KMT2B, KRAS, KRT18, LARP4, LASP1, LAT2, LCP2, LDB1, LIMA1, LLGL1, LMNA, LMNB2, LNP1, LNPEP, LRRC47,
LRRFIP1, LSG1, LSR, LTV1, LUC7L, LZTS1, LZTS2, MACF1, MADD, MAP1A, MAP1B, MAP4K5, MAP7D3, MAPK14, MARCHF7, MAST4, MAVS, MC4R, MCM2, MCM7, MCRS1, MDC1, MDM2, MEF2D, MGA,
MGP, MIS18A, MISP3, MLLT1, MLPH, MPHOSPH10, MPHOSPH8, MRE11, MSANTD4, MSL3, MUC5AC, MYBPC1, MYCT1, MYH1, MYH2, MYH4, MYH6, MYH7, MYH8, MYLK, MYO18A, MYO5B, MYO9A, MYO9B, MYOF,
MZT2B, NAA30, NARS1, NCAPH2, NCKAP5, NDFIP2, NEBL, NEDD1, NELFE, NEMF, NES, NF1, NFE2L2, NFIL3, NFKBIA, NIN, NOL12, NOLC1, NOP16, NOP58, NOS3, NPM1, NPR3, NR3C1, NR3C2,
NRAS, NSF, NUCB1, NUCLEOLIN, NUMA1, NUP98, NUPR1, NVL, ODF2, OFD1, OSBP, OSBPL1A, OSBPL3, OTUD4, P3H1, P3H3, PABPC4, PACSIN2, PACSIN3, PAK2, PALM2AKAP2, PALMD, PALS1, PANK4, PARD6A,
PARP1, PASK, PATJ, PCLO, PCM1, PCNT, PCNX3, PDCD11, PDCD6IP, PDIA3, PDXDC1, PEAR1, PEX1, PHAX, PHF3, PHF6, PIEZO2, PIK3C2A, PJA2, PKN2, PLA2G4A, PLD1, PLEC, PLEKHF1, PLEKHF2,
PLEKHG1, PLEKHM1, PLIN2, PLXNB1, PLXNB2, PNMA2, PNP, POLE, POLH, POLR2E, POP5, POTEE, POTEF, PPM1B, PPM1G, PPP1R12A, PPP1R18, PPP1R7, PPP1R8, PPP1R9B, PPP3R1, PPP4R3B, PRDM16, PRDM4, PRKAR1B,
PRLR, PROSER2, PRP4K, PRPF3, PRR12, PRUNE2, PTGES3, PTPN6, PTPRN2, QKI, RAB11FIP1, RAB38, RAB3C, RAB5B, RACGAP1, RALGPS2, RALY, RANBP1, RANBP2, RAP1A, RAP1B, RASA3, RASEF, RBM10, RBM33,
RBM8A, RCN1, RCN2, RELCH, REPS1, RETREG3, RGPD3, RGPD4, RGPD5, RGPD6, RGPD8, RHBDF2, RIF1, RING1, RIPK1, RNF214, RNF34, RPAP2, RPS6KA4, RPS6KB1, RPS9, RREB1, RRP1B, RRP9, RSF1,
RSPRY1, RSRC1, RTTN, RWDD4, SACK1F, SAFB2, SAP18, SARM1, SASH1, SCRIB, SEC22B, SEC62, SEC63, SECISBP2L, SEMA4D, SEPHS1, SERPINH1, SESN2, SETD1B, SETD2, SFPQ, SFSWAP, SH2D4A, SH2D4B, SKA1,
SLC12A2, SLC12A4, SLC12A7, SLC18A2, SLC2A13, SLC38A12, SLC39A10, SLC3A2, SLC49A4, SLC4A2, SLK, SLX4, SMARCA2, SMARCA5, SMARCAD1, SMARCC2, SMARCD3, SMC3, SNAP23, SNAP25, SNN, SNRPA1, SNUPN, SNX11, SORBS2,
SOX7, SP100, SPAG5, SPAG9, SPC25, SPDYE3, SPEN, SPN, SPP1, SPTAN1, SRC, SRCAP, SRF, SRFBP1, SRPRA, SRSF11, SSB, SSX2IP, STAB2, STIP1, STON1, STON1-GTF2A1L, STRIP1, STUB1, STX12,
STX6, SUDS3, SUPT5H, SURF6, SVIL, SYMPK, SYNE2, SYNM, SYNPO2, TACC3, TANC1, TANK, TAOK1, TAOK3, TARDBP, TASOR2, TAX1BP1, TBC1D30, TBC1D5, TC2N, TCEA1, TCP1, TCP11L1, TDP1, TGFBR2,
THUMPD3, TICRR, TJP1, TJP2, TLN1, TLR6, TMA16, TMC5, TMCC1, TMEM115, TMF1, TNRC6C, TNS3, TOM1, TOMM22, TOR1AIP1, TP53BP1, TPM2, TRAF3, TRAT1, TRIM24, TRIM29, TRIM72, TRIO, TRIP13,
TRMT10A, TRPA1, TRPM7, TSC1, TSHZ1, TSPYL2, TTN, TUBB, TUBB2A, TUBB2B, TUBB3, TUBB4A, TUBB4B, TUBB6, TUBB8, TUFM, UBA1, UBE2R2, UCHL3, UFD1, UFL1, ULK1, ULK3, USO1, USP14,
USP15, USP16, USP36, USP47, USP48, UTP20, VASP, VAV2, VCP, VDR, VHL, VIM, VPS13C, VPS18, VRK2, VTI1A, WAPL, WASF2, WASHC2A, WASHC2C, WBP11, WDHD1, WDR3, WNK2, WWC1,
WWC2, XK, XRCC1, XRCC6, XRN1, YAP1, YLPM1, ZBTB1, ZBTB21, ZC3H13, ZC3H18, ZCWPW1, ZEB1, ZEB2, ZFHX4, ZFP62, ZFYVE1, ZMYM3, ZMYND8, ZNF532, ZNF608, ZNF644, ZNF654, ZNF697, ZNF79,
ZRANB2
